# X-Linked Intellectual Developmental Disorder 112

Organism: Rattus norvegicus
Source: Rat Genome Database disease ontology annotations
Evidence codes: ISO sequence orthology

A neurodevelopmental disorder characterized by developmental delay, with speech delay more prominent than motor delay, autism or autism traits, and variable dysmorphic features. Caused by hemizygous or heterozygous mutation in the ZMYM3 gene on chromosome Xq13.

Genes annotated directly (1):
- Zmym3 (zinc finger MYM-type containing 3): ISO from OMIM; ISO from ClinVar PMID:25741868

Identifier: DOID:9008997
Synonyms: XLID112; ZMYM3-RELATED CONDITION
Parent terms: is a syndromic X-linked intellectual disability
